# PMC6503643 F5

Organism: Homo sapiens
Source: Enrichr library PFOCR Pathways 2023
Set type: genes read from a pathway figure of a published paper
Resource: https://pfocr.wikipathways.org/

Genes (11):
CD1D, CD1D1, CGAS, GPI, MICA, NECTIN1, PIGQ, PIGT, TLR1, TLR2, TLR6

Study: PMC6503643
